Organism: Bos taurus
Source: Gene Ontology annotations
Aspect: molecular function
Evidence codes: IEA electronic annotation

Genes annotated directly (3):
- IL2RA (interleukin 2 receptor subunit alpha): enables, IEA
- IL2RB (interleukin 2 receptor subunit beta): enables, IEA
- IL2RG (interleukin 2 receptor subunit gamma): enables, IEA

GO term: interleukin-2 binding
Binding to interleukin-2.
Identifier: GO:0019976
Synonyms: IL-2 binding
Parent terms: is a growth factor binding; is a cytokine binding
